Organism: Homo sapiens
Source: Gene Ontology annotations
Aspect: biological process
Evidence codes: IDA direct assay; IMP mutant phenotype

Genes annotated directly (11):
- DR1 (down-regulator of transcription 1): involved in, IMP PMID:20562830
- EP300 (EP300 lysine acetyltransferase): involved in, IDA PMID:18722353
- KAT14 (lysine acetyltransferase 14): involved in, IMP PMID:20562830
- KAT2A (lysine acetyltransferase 2A): involved in, IMP PMID:20562830
- MBIP (MAP3K12 binding inhibitory protein 1): involved in, IMP PMID:20562830
- SGF29 (SAGA complex associated factor 29): involved in, IMP PMID:20562830
- TADA2A (transcriptional adaptor 2A): involved in, IMP PMID:20562830
- TADA3 (transcriptional adaptor 3): involved in, IMP PMID:20562830
- WDR5 (WD repeat domain 5): involved in, IMP PMID:20562830
- YEATS2 (YEATS domain containing 2): involved in, IMP PMID:20562830
- ZZZ3 (zinc finger ZZ-type containing 3): involved in, IMP PMID:20562830

Complexes and other annotated entities (1):
- GCN5-containing ATAC complex: involved in, IMP PMID:20562830

Further genes annotated to more specific terms (3):
- BEX4 (brain expressed X-linked 4)
- FRY (FRY microtubule binding protein)
- TPPP

GO term: regulation of tubulin deacetylation
Any process that modulates the frequency, rate or extent of tubulin deacetylation. Tubulin deacetylation is the removal of an acetyl group from a protein amino acid.
Identifier: GO:0090043
Parent terms: is a regulation of protein deacetylation
Regulates: regulates tubulin deacetylation
Child terms with annotated genes: negative regulation of tubulin deacetylation (3)
